gastric cyst
Mus musculus, Mouse Genome Informatics, Mammalian Phenotype annotations of single-gene genotypes

presence of one or more abnormal membranous sacs in the wall of the stomach

Identifier: MP:0010787
Synonyms: cystic stomach; gastric cysts; stomach cyst; stomach cysts
Parent terms: is a abnormal stomach morphology; is a abnormal cyst

Genes whose perturbation gives this phenotype (3):
- Trp63 (transformation related protein 63): Trp63<tm1.1Elrf>/Trp63<tm1.1Elrf> PMID:19570515
- Atp4a (ATPase, H+/K+ exchanging, gastric, alpha polypeptide): Atp4a<m1Btlr>/Atp4a<m1Btlr> PMID:21976678; Atp4a<tm1.1Ocalv>/Atp4a<tm1.1Ocalv> PMID:27491072
- Ca2 (carbonic anhydrase 2): Car2<n>/Car2<n> PMID:16217040
